Organism: Homo sapiens
Source: miEAA, NPInter mature

microRNAs (1):
hsa-miR-1251-5p

microRNA set: FBXL6
